cervix, uterine
Homo sapiens, Harmonizome dataset HPA Tissue Protein Expression Profiles

Set type: tissue
Association: protein-tissue associations by differential expression of protein across tissues
Measurement: protein expression by immunohistochemistry

High expression (436):
ARSB, CARMIL2, PCSK7, CA7, TROAP, SSBP3-AS1, ZIC3, UBA52, SLC22A1, SCGB2A2, NVL, METTL13, DUSP1, KATNAL1, PNISR, MPST, NPTXR, ZBTB14, NCOA7, CILK1, FHL2, BTNL9, CFAP161, ASPRV1, MYOD1,
BBC3, OR5A2, PRKRIP1, CYSRT1, TRAPPC11, IL10, C3, NEK6, RPS3, OR10C1, CSNK1G3, SLPI, DICER1, TIMP4, ESR1, ARL6IP6, TRH, DHDH, LINC01590, SMIM8, RALGDS, PTGFRN, MGAT4D, OR2Z1, ARRDC1-AS1,
TSG101, HLA-DQA2, NPY5R, ALDH4A1, LINC02914, GRPEL2, RREB1, LINC02694, OTUB2, GOLGA7B, GOLGA7, CRIP2, PBRM1, PPIC, MXD1, PTRHD1, TTC31, SLC17A3, CCDC66, SMPD1, SEC62, CALCRL, LINC01546, FOXO3, SLC38A11,
ZNF628, SUSD1, SOX2, PCDH17, ZNF76, ACTL6B, SLC25A38, BNIP1, RBP7, FHIP1A, GIPC2, UBE2QL1, LRCH3, RPS3A, C1orf226, ZFP36, DSN1, KLHL6, SERPINA4, CDR2L, LTBP4, APBA2, DBNDD1, ATF5, ZNF891,
SERINC1, SCGB1D2, WDHD1, STRA6, C18orf54, ZNF496, RPS9, AP1M1, EFCAB14, TULP2, OR51Q1, AGT, PKNOX1, RPS6KA2, HSPA1B, CCDC121, CMSS1, PUS7, F3, GPR160, BRD3, SAMD15, MIS18BP1, GRHL1, TPPP2,
PILRA, ZNF691, DZIP1L, SUDS3, MET, PCDH19, DCDC2B, ZBTB8A, LRMDA, UTP14A, KLHL31, KCND1, GOLGA6L4, TNN, ZNF778, EFCAB12, WNK4, SPTBN2, PLXDC2, PSKH1, FMC1-LUC7L2, EXOC7, LRFN2, ADAM9, IGLL5,
ZNF550, TSPAN6, SLC17A5, ANGPTL6, GRHL2, IBA57-DT, AJUBA, DMRTA2, SMYD5, IFNGR2, DDHD1, TTLL7, KNTC1, GABRP, KRTCAP3, TIFA, KRT83, CARD11, RTN1, ZCWPW2, AKR1D1, MAPK1IP1L, GLDN, SCAND1, PPM1E,
H2AP, WRAP73, STK3, R3HDM2, HCFC2, MIF, RACK1, TFPT, EXOSC3, CUL1, IGSF11, CLCA2, SETD6, EPX, NMT1, CEP95, DDX53, SPARCL1, GSTO2, INTS6, PLAAT5, RIPK2, SLC15A3, PRG4, DNAJB8,
POFUT2, PDGFA, TRIM29, ERC1, NSFL1C, SKOR2, RPS23, NAMPT, TGFBR3, BCAS4, PNLDC1, C1orf216, DSCAML1, ADGRD1, TDRD7, LRATD2, PLK1, TMEM215, FEM1A, SPRR1A, TP53I13, LAMA1, ENOSF1, MSANTD2, HSPBP1,
KBTBD6, DOK1, FBXO44, KRT13, HSPA12A, TCEA1, LOC102724054, C1orf210, TXN, CDC27, PPL, MSLN, PLA1A, ZNF649, DRG2, PPP1CA, CDKN1B, ZNF282, LINC01555, KIF17, PPA1, GRM5, PRODH2, BBS5, UFSP2,
ATF7IP, RSL24D1, SON, SYAP1, MCM10, GALC, NMRK1, ZNF860, EVX2, ZNF709, HDHD5, NSUN7, SLC30A9, KCNJ10, NCOA5, GOLGA8N, GOLGA8R, SPIDR, ATP13A2, SUFU, CPNE2, GPR173, TNFRSF11B, CABP1, TRIM23,
GINS4, UBLCP1, OTUD5, IL3RA, TRIR, KCNH6, ANKS4B, DSG1, MICU3, MAB21L3, PPP1R9A, SMPD2, LONP2, PGR, NLRP13, SLC35F2, MTNAP1, OSCP1, NOSIP, LINC01565, B3GNT9, FIBIN, ZNF296, CHRNB1, CDH4,
CNMD, IGIP, UTP14C, FAM89B, SELENON, TMX4, TMC8, CEP15, HCRT, DCLK3, LIG3, SUMO3, SURF6, CAV2, MEGF10, EPS8L2, ATP6V1E2, SENP3, MOSPD2, CCDC158, SAMHD1, MANSC1, DTNA, RBM15, USP47,
PPP1R11, PABPN1L, GLYATL2, MAPK13, TMEM134, CD44, NYAP2, KIF14, MDM4, LSM8, APOL2, PPARD, ZSCAN12, SEPHS2, POU1F1, CCDC140, CCDC25, SERINC4, RTRAF, CFAP126, UNC50, FIGN, DDX46, ANKRD35, ABI1,
UTP25, ZNF428, RBMS2, ALKBH1, DRD1, POLR2A, RTP4, ATF7, ABCG4, ANKRD39, STK40, SAMD14, SALL1, USP17L13, USP17L21, USP17L20, USP17L19, USP17L12, USP17L11, USP17L10, USP17L15, USP17L17, USP17L22, USP17L2, USP17L5,
USP17L18, USP17L24, FAABTP, DHX38, CSRNP2, RAPGEF5, GALNT7, IP6K2, MFSD2A, IL1R1, ANXA4, GARIN5A, NR2F1, PTPN2, HEMK1, ATP5PD, API5, SKP1, BCL9L, TIMM13, RIMS1, ZNF703, RP9, OR9K2, SERTAD2,
KRT6B, NCAPG2, SLX4, ANKUB1, LLGL2, ASCL4, TOP3A, DOCK9, BAG1, COPS9, SCGB2A1, FOXD3, ZBED4, CENPB, RIPPLY3, BRIX1, ETV3, PNRC2, GCNT7, PTGS2, MTMR10, C6orf58, RPL23, HSF1, RTN4IP1,
LRRC26, TM2D1, TCP11L2, GPM6B, COL18A1, ARL6IP4, OR4C3, ADGRF1, KLF16, POLR1G, OR5T3

Low expression (1378):
GLG1, LOC101928168, HDAC10, CBR3, H1-8, POC5, TWSG1, KAZALD1, PRKD3, WNT2, OR2D3, SFXN4, POFUT4, LZTS3, PFDN1, EDDM3B, NUDT4, AXDND1, EDN1, PHLPP1, BARD1, ITCH, ARL6, AGBL1, TCL1B,
BST2, NEK7, PEX3, GLYR1, MAPK8IP2, PI4KB, NSMF, TAFA2, KCNA4, CTSV, KCTD10, ZBTB39, HSPBAP1, TMEM223, DPP7, SRRM4, CRTC1, BCO2, GRB2, GPER1, ACTL8, TTC38, CCNI, TEC, SRD5A3,
DUSP6, SERAC1, SYVN1, PARS2, LIFR, IGFBP6, ADAMTS15, MAST3, HAUS4, DLEU1, PRSS53, CATIP, MFSD11, PCMTD2, PPT1, ODC1, CHST15, HMOX2, VWA2, ATOSB, NAPG, ZNF326, MINDY3, ERVFRD-1, LRRC17,
ZNF143, ABCG8, RAB6B, CCDC138, PSME1, PGBD1, SPSB3, ADGRF2P, NCK2, NR2C2, TMEM168, HAGH, CCDC82, KIF1B, RNF113A, CDS2, ZBED10P, MGAT5, CNPY3, ADGRG7, MMAB, CYRIB, TMEM234, GATD1, HGH1,
HPS4, RAD17, FRMPD1, VSTM2A, THAP5, EDA, GTPBP2, PAQR7, LCORL, RBM45, STRN, RGS11, CIDEC, PGLS, ATP6V1B2, HACD3, SSH3, RAB32, ZSCAN30, SALL3, KIF7, PITX3, HEPH, TNMD, TRUB2,
CC2D1B, VPS36, TMUB1, SEPTIN12, PTPRT, SMU1, FREM2, LMBR1, PFN3, NELL1, MAPK9, MRPS12, SAT1, SCARA5, MCU, TRIM59, MIR6859-2, KDM6B, SRF, SDF2, SYNJ2, DELE1, SANBR, SMO, FGD4,
TMLHE, MINDY1, MYLK4, KIF26B, KDELR2, KBTBD8, INAVA, IL12RB2, MTX3, LRPAP1, TNIK, NXF5, AGBL3, ST3GAL1, CAPN13, VAPB, MARS1, ERI3, NXNL2, MEGF11, UBE3C, PABPC4, MARF1, PRXL2C, BTBD8,
IFNGR1, SPRY3, THEMIS2, RAB15, RASA3, TMEM229A, TEDC1, ACSM5, RPP40, TRIM43, CAPRIN1, PIK3CD-AS1, FYB2, SLC39A14, LRRC3, EXTL1, NPLOC4, FXYD1, TBX19, DDX3Y, KLHL35, AGPAT2, TMCC2, DHX36, FAM171A1,
SNRK, OXNAD1, ERLIN2, HMGCLL1, LOC102723962, TUT7, KCNA1, PEPD, AUTS2, LDHB, SCPEP1, MUM1, PRDX2, CHID1, ZC3H12A, ZNF717, SFXN3, MYO1H, CELF3, KRABD1, FARS2, USP15, TRPT1, ETFDH, SRRM3,
NFKBIA, BICC1, NPHP1, PIGL, LSS, NPR3, PLEKHG4, USP30, AP1G2, ANKK1, SLC25A33, C2orf80, RAB11A, NUBP2, TSKU, TPP1, CENPV, LOC102723812, TBCE, TMEM120B, BRWD3, VARS1, ADCY4, IGSF10, PLPPR4,
COL6A6, ALDH9A1, LIME1, ANKRD24, RNF25, C3orf18, RBP5, SLC8A3, CCT5, BACE1, GPRC5B, PLCB2, TBC1D8, INKA2, TNKS, TRAPPC2, SSR1, FAM171A2, ZNF346, ERG28, USP29, AGAP3, EXTL2, CCDC182, ESYT1,
AGRN, DOLPP1, SNX31, LRP5L, SDCCAG8, NDUFB9, LRCH2, ALS2, PIK3R4, ARHGAP29, ZNF711, CNIH1, SYNE1, ZNF124, EDEM1, CORO1B, MIOS, SLC41A2, PPID, ADD1, RBBP9, ARPC5L, ARPC5, MAP3K7CL, KLF6,
WDR7, STXBP3, PDCD6IP, ENTREP3, CHPT1, CCL2, CDH23, RFTN2, DHX30, MFN1, DCC, DHCR7, PDE7B, THOC1, CFAP46, TEX47, SLC25A26, MORN1, KLHDC1, COL6A2, ZNF181, TOM1L2, ARPC3, LCN8, PICALM,
HENMT1, LIPT2, PSMB4, ZNG1A, NEURL2, SLCO4C1, S1PR1, GPCPD1, MCM4, PFAS, CACNA2D4, SORL1, AHSA1, GNB4, MAFG, COX15, SLAIN1, GCC2, DRC12, SACM1L, MEIOC, ZNF770, FGFRL1, COMMD3-BMI1, OLIG3,
LRFN3, NEMP1, LINGO2, CCDC144NL, PRKACB, CATSPERG, DESI1, FRRS1, DCBLD2, COG4, FUT8, STAMBPL1, MYO3B, PPP1R2, LMO4, MED27, ARHGEF17, IPO8, ALG12, ARHGAP15, GIMAP6, THNSL1, ACADL, ADAMTS4, ZNF318,
EGR1, FLVCR1, CEP85, LEMD2, LINC03042, DDB1, RBM20, NADK2, NUDT15, LSM7, STX11, MKRN1, ADCK5, PLEKHA7, LRRTM3, LOC102724876, CDKN2D, SLC37A2, TMEM131, QRFP, ACP1, UHRF2, ELOVL2, FHOD3, TSNAX,
CXCL11, SFMBT2, UBXN11, OGA, APIP, SZT2, SLK, CNTNAP1, DGKQ, PARP11, EFNA1, SLC35B3, ACAD9, DHRS7B, RNF144A, DDX3X, FST, VWA1, ZBTB3, KRTAP21-3, GRHPR, SCYL3, TMEM61, PRSS55, SUPT3H,
PRR15L, LMTK2, ZNRF1, ACIN1, DCAF1, TDRD1, BMPR2, INSM2, PLEKHA4, MPZL3, NLRP1, ASB10, LIPI, TMPRSS12, SGSM1, AURKAIP1, CTSO, RUSC1, LRRC3B, ZNF266, IDNK, SLC15A5, MYBL2, FHIP2B, RSPH3,
TENM1, ASB5, PIERCE2, METTL4, HERPUD2, MSRB2, PRR30, IL20RB, FN3KRP, LSM11, ZBTB20, CCNE2, EXD1, RIMBP2, DCHS1, LYRM4, ENTPD4, GRAP, TPMT, CHRNA1, STKLD1, TATDN1, STK32C, CNTFR, RUFY3,
ELOVL1, CSDC2, ETFBKMT, C1orf162, INPP5A, PARP12, TBX5, PTPRJ, TPCN1, CALCOCO2, STT3A, CLIC4, ZNF839, GLIPR1, BOLA2, ACOX1, FDPS, TRAPPC13, IFIT1, LRP5, MAP2K5, GRAMD4, ELOVL6, C6orf89, TBC1D31,
ITGB5, TEAD3, LRRC49, TRPV4, GALNT14, ULK4, LAMB3, CMC1, WNK2, MFN2, HMGA2, ATP8B1, CTBS, MALRD1, DNAJA4, CIB2, TFG, SLC6A9, AP2B1, PWWP2A, SELENOT, ATP11AUN, NGLY1, KCNQ3, SLC22A25,
ORAI2, CTAGE9, EXOC6, ADGRB3, ADAM15, GJB6, CASP16P, ZNF577, AP4B1, SAP18, UGCG, SEPTIN2, GBP5, RNF139, FAM182B, PPP2R5B, FAM241A, MAP2K1, FAM227A, TIMELESS, RHOA, GDAP1, NKX3-1, TMEM64, CDHR1,
JAK2, ABHD15, ZNF678, CSF3, PPM1L, CCT6B, SOCS5, MIA2, RAPGEF1, SPHKAP, KCTD7, KRT38, FRZB, PBXIP1, OR8S1, GSTZ1, VPS37D, CTSD, GNE, LRIG2, NPIPB15, ALDH1B1, ZDHHC17, GAN, RBMS3,
SIRAL2, EGFL7, FLT3LG, LPCAT1, GLI1, OR2T11, BAMBI, CDC50A, KMT5B, KIFBP, PRKD2, ACVR2A, ABAT, MPDU1, ANKRD40, FSD1L, EMC10, TMPRSS7, NOSTRIN, SCLT1, ATP13A4, LPGAT1, ZFAND2A, CHAF1A, ZIM3,
RNF125, ATP7A, NFKBIB, PKD2L2, ITGA7, NDRG3, EPS15L1, RALBP1, SLCO4A1, ABHD8, PARK7, EMC7, ALKBH5, ADA, NPIPB8, MINAR1, NAXE, GPR174, MIER1, MSTO1, DYNC1I2, DGKA, CCNB3, TBR1, TMEM204,
PLCG2, AASDHPPT, RPN1, IPPK, PRMT7, PRKD1, LXN, UNC93B1, CWF19L2, SPZ1, VMA12, RSAD2, BSX, HTR1D, RNF214, ATXN2, ZNF79, ECHS1, VPS8, C1orf94, XAF1, FAM222A, MXRA8, EFNB2, ABCC9,
TNRC6A, CSTPP1, ST6GALNAC6, STS, SACS, CYREN, AKT2, RWDD4, ENOPH1, CHRM2, JTB, NUDT16, PSMA2, HIPK1, NLRX1, SPOCK1, CCDC47, KIF22, MZF1, RASGRP4, ZC3H4, GCLM, SNX3, GPR158, CLIP2,
NOMO1, TAS2R42, BEAN1, BIK, TET1, MICAL2, MAS1, SAPCD2, RNF187, GPR4, KCNJ4, ECHDC1, TSPAN33, NPHS1, ZDHHC11B, ZDHHC11, RRAD, TPST2, DNAJC18, SLAMF6, SPMIP7, ZNRF3, ZNF277, GLT8D1, FHIP1B,
MTPN, PCED1A, WDR77, UGGT1, CRTC3, LRRC15, PRMT2, TRPV1, SHPK, CCDC93, BEX3, TYW3, PRRG3, SNX2, SLC25A1, SCLY, SURF1, TMEM125, CARD14, PIPOX, EREG, AADAT, TOR1B, DRC5, MGAT4C,
PRKRA, METTL16, TYMS, BMP1, ZC3H7A, ERGIC1, NPPC, AOC1, CRACR2B, APMAP, CCDC42, CAMK2G, RAPH1, KNSTRN, SLC9B2, PIGG, TMEM115, SMARCAL1, PRAM1, SLC16A7, RUVBL2, SLC67A2, SNORA57, VSTM5, RASSF9,
BORA, GCK, PGK2, C6orf62, LMF2, NIPBL, REV1, SKIC3, MTX1, SPIN2A, SPIN1, TMEM106C, ACTMAP, ZSCAN21, HDAC8, PTCD2, ZNF324B, ERRFI1, MLPH, TXNRD1, SDHD, ST13, VPS51, MKLN1, METTL27,
TMEM175, WASL, CYB5D2, FKBP2, TNK1, NADSYN1, CEP170B, EDEM3, CDH18, VAC14, IKBIP, LRCH1, DNAH10, PRTN3, ADO, OR1S1, OR1S2, IQSEC2, KLHL25, LAMP5, CCDC171, USP53, RNF220, SCN3A, RETREG2,
MAFF, PPP1R13L, MYG1, LOC100996342, IGF2, IQSEC1, CDC42SE1, DCST1, PABIR3, TXNDC8, CACNA1B, PEX16, PAPOLG, PEA15, FEN1, CTAGE8, PLAAT3, PLAAT2, ARL5A, ARL5B, PEX19, HIBADH, TAGAP, NAV1, MYOM2,
SUPV3L1, CCDC6, LRWD1, CAMK1G, TTPAL, MAD1L1, CEP55, BORCS5, FAM20A, RPIA, CEP63, CDC25B, CCDC180, LOC101929849, SOS2, CRACD, TNS3, SKI, NIT1, POR, PGAM5, TMED2, DERL2, MAD2L1, BTG3,
DLL3, SHH, ATP5IF1, TP53I11, HECTD2, FANCG, ZBTB48, PPFIA1, DENND4B, PRDX3, DNAL4, POLR1B, LOC101929829, GPR19, KCTD6, LHPP, FAM186A, EFCC1, PLAGL2, MLLT1, ZBTB17, GRIK3, C2orf15, CARS1, WDR64,
WDR43, LCMT1, SAT2, C11orf52, C19orf38, ZNF358, RBM28, NFATC2, F5, SLC4A8, TMEM71, PUS3, FAM81A, NEU1, TMEM138, SLC25A36, LRRC31, STRIP2, ENPP5, JADE3, MRPL53, VPS35, UNC13B, OPTC, UAP1,
CISH, ATL1, NMT2, TMPPE, CTAGE6, EIF3L, TOX4, GPAM, ZNF414, PRDM2, VDAC3, TRIO, BRD9, DCTPP1, SCUBE2, PRKCZ, SPATA20, SCN11A, MCAT, PDIA6, MFSD6, TLE2, AFG1L, STAT4, LCOR,
RO60, MCCD1, PTGR3, CLCA4, C9orf163, FAHD2B, SAMSN1, GDI2, ARHGAP11A, ZNF554, KCNJ2, GSDMB, STK35, RAB17, COLEC11, KYAT1, ADA2, NLRP10, ISLR, BCLAF3, LPAR5, PFKM, HEPN1, LOC102724536, GPATCH2L,
LOC81691, TMEM184B, LILRB5, SLC25A13, PILRB, BRI3BP, SLC10A4, OTOP2, TMEM25, KLHL20, KCTD17, MGAT2, GGCT, GIMAP1, ASIC4, KLHL11, ARHGEF18, PLPP3, IL18RAP, THOP1, VNN3P, C11orf86, TAF4B, TSACC, RERG,
CNN3, FITM1, GCDH, DLD, WNK1, ALAS1, TXNDC17, TRIM3, RTL8B, RTL8A, RTL8C, ZNF576, NAPB, NMI, COL24A1, ATG12, RSPO3, RINT1, LRRC28, BTBD7, ELMO2, CNTN6, KMT2D, PDE8B, MRPL13,
OTP, LYSMD2, CCDC13, DHODH, SIT1, KLK13, PROZ, SLMAP, SPTBN1, CASS4, CYGB, CRH, FURIN, ECHDC3, GBP3, SLC16A1, TRIML1, VAMP4, MPC2, ATP6V1C1, SERTAD4, CLCN7, CAPZB, TRMT13, KCTD3,
CENPH, PDCD5, AGAP4, AGAP9, AGAP11, APEH, KIAA1549L, IL15RA, OTOR, PCYT1B, GPR152, DNAJC13, CYBC1, AP1AR, BMERB1, WDR25, OR5T1, C1orf50, SEMA3G, ALPK1, ATP6V0D1, ZNF317, TMEM45B, RTL10, DDTL,
FKTN, ZBTB24, LMAN1, F2RL1, CCDC91, GTF3A, COMMD9, VPS53, ABHD4, TFB1M, SLC33A1, FAM76A, IFFO2, COL5A1, PCDHB15, PTGDS, SPRYD3, REV3L, CRELD2, DNAJC24, HNMT, MMUT, NAAA, H1-4, RNF138,
FRK, SCG2, ZNF749, CYB5D1, PLBD2, WDR86, PPCS, CCNL1, NOL4, NDOR1, SP3, ADPRH, PCOLCE, DCUN1D1, PDRG1, TBC1D20, SLC71A2, BCL10, CALHM1, TMEM143, KLK14, FTSJ3, HIVEP1, POTEJ, TBC1D2,
MMP25, ITM2A, TPBG, CHST8, GPN3, ATRNL1, SPDYE4, PTCD3, OPALIN, ZNF606, TSPAN4, RB1CC1, KCNA2, YOD1, USP4, NECAP2, PDC, GNRH1, POLR1D, SIGLEC7, BNC2, SVOP, FAM186B, ZNF189, EVC,
AZI2, DNAJC19, TMEM260, VASH1, HYLS1, SEMA4G, NUDT16L1, SRR, KLHL34, COA6, ALG2, PDE4DIP, GSTM2, CFAP107, TMEM132C, MAMDC4, SLIRP, RNF39, PNPLA8, ST3GAL3, ACOT13, TTC17, PSMD2, BRINP3, NAP1L3,
NSUN3, GRAPL, CPNE7, TTLL3, CCAR2, MPRIP, ADAMDEC1, ANO10, AP3B1, MIEN1, IFITM5, ENY2, ADGRE3, GADD45GIP1, MARVELD2, TMEFF2, PTGR1, ZNF396, WDTC1, LMTK1, ANKRD27, XPO6, ANKZF1, KIF21A, KCNA10,
ATP13A3, USP6, EFR3A, CD300LD, SEPTIN6, SEPTIN11, PCDH10, PRR32, SPATA6L, FAM185A, CHPF2, PIP5K1C, ASB8, ADPRM, AKIRIN1, MBTD1, PCDHA2, VTI1A, SNX11, ZNF674, CLCF1, IL33R, HOXC8, PLEKHG5, TRMT1L,
MRPS5, LRRN1, VN1R4, TRIM55, RAPGEF4, REXO1, CILP2, WT1, EPSTI1, FBXO33, GIMAP2, MANEA, SH2D1B, DEPTOR, NAGK, DAP, CD163L1, LOC100996919, CANX, CCNYL1, PPTC7, CNOT8, HP1BP3, GOLIM4, LRRC66,
GRIP1, PRRT3, ACBD4, MAGI3, ABCF2, B3GAT3, EPHB3, C7, TEKT1, LOC101060817, GALT, CYP1A1, MED20, FAT3, GPR176, HSD17B14, PHACTR4, VIP, LDLRAD2, GAPVD1, SLC22A7, SCIMP, ATOH7, LUZP2, ELP5,
SLX9, SLC45A4, CCDC70, SCARB2, GOLGA1, SPATS2, NPDC1, AAR2, ACAA2, ROCK1, SPATA17, SLC5A12, ACCS, NCLN, B4GALNT2, HCCS, ATP2B3, NEUROG2, MAPT, IMMP1L, COQ5, GPT2, GCAT, C1orf141, FOXS1,
INTS6L, AMD1, NT5C2, TSNAXIP1, TCAF2, PLEKHS1, SLC20A2, CYP2U1, MGAT4A, AURKB, CFL2, ZRSR2, MOS, GALNT16, ZSWIM6, TEX2, NAXD, CEP164, DZANK1, PCDH18, VSIG8, HTR1E, ACKR3, ILDR1, CBX7,
SPTBN4, RRM2B, EIF2AK4, VTA1, C1orf220, BROX, PXYLP1, RASA2, SIGLEC14, REDIC1, QSOX2, DEPDC1B, TASOR, GNA13, LURAP1, CERS4, SLC47A1, ZNF565, CIMIP6, MITD1, CDKN3, C8orf44-SGK3, SGK3, ACSM6, LTK,
FAM114A2, GNAL, WNT8A, AZIN1, EPHA6, ZSCAN32, CEACAM4, ASNSD1, MEN1, ITSN1, NDUFC1, FOXRED2, MRAS, GNB1L, PLAU, ARL8B, MCRS1, NINL, PRM3, BTN3A1, ZNF251, NKAIN2, MIB1, EPN3, ARHGAP44,
PXMP4, AMFR, SLITRK2, CDC42EP2, ACSS1, IFI44, NQO2, LDAF1, ARHGAP39, GNB1, GNB3, GNB2, PNMA2, BHLHE40, XKR9, OR6P1, VPREB3, UBA5, DNAJC1, GPANK1, GEN1, GPC3, ZC3H6, HTR1F, PAPOLB,
LHX6, CD200, CFAP47
